Organism: Rattus norvegicus
Source: Alliance of Genome Resources disease annotations
Evidence codes: IEA electronic annotation

Associated genes (1):
- Minar2 (membrane integral NOTCH2 associated receptor 2): implicated via orthology, IEA based on MINAR2 (Hsa)

Disease: autosomal recessive nonsyndromic deafness 120
An autosomal recessive nonsyndromic deafness characterized by congenital or prelingual onset of severe to profound sensorineural hearing loss that has material basis in homozygous mutation in the MINAR2 gene on chromosome 5q23.
Identifier: DOID:0070674
Synonyms: autosomal recessive deafness 120; DFNB120; HEARING LOSS, AUTOSOMAL RECESSIVE 120
Parent terms: is a autosomal recessive nonsyndromic deafness
